Organism: Homo sapiens
Source: GeneSigDB
Tissue: Cervical
Study organism: Human
Platform: Custom cDNA Array
Source paper: PMID 17671178, Table11

Genes (21):
CENPF ITGAV HINT1 KIF23 DSG3 EMP1 CDKN2A TNFRSF12A TBX19 MAP2K7 CDK4 IL1RN MMP3 ANOS1 NOMO2 ACAA1 IFNAR1 TAGLN2 BRWD1 MMP14 DAB2

Signature: Cervical_Gius07_24genes
Table 1. Differentially expressed genes from microarray analyses I and II
